Set: rpn-10
Species: Caenorhabditis elegans
Database: WormEnrichr library PPI Hubs BioGRID 2018
Set type: interaction partners of the named gene

Genes (21):
mek-1, rpl-23A.1, grl-7, rpt-3, W09C5.1, prmt-9, K09E2.3, rpl-9, col-41, etfb-1, rpl-23, try-10, rpl-7, csr-1, cpr-9, rad-23, lgc-40, gpdh-2, arf-1, sptl-1, ocrl-1
